T28C6.7
Caenorhabditis elegans, WormEnrichr library PPI Hubs BioGRID 2018

Set type: interaction partners of the named gene

Genes (14):
- akt-2 (Serine/threonine-protein kinase akt-2)
- C54E10.6 (Protein MNN4-like)
- cup-5 (Polycystin cation channel PKD1/PKD2 domain-containing protein)
- icp-1 (Inner centromere protein ARK-binding domain-containing protein)
- mig-15 (Serine/threonine-protein kinase mig-15)
- mtss-1 (Single-stranded DNA-binding protein, mitochondrial)
- pas-7 (Proteasome subunit alpha type-3)
- pat-12 (Protein pat-12)
- rpn-1 (26S proteasome non-ATPase regulatory subunit 2)
- rpt-6 (26S proteasome regulatory subunit 8)
- tap-1 (TGF-beta-activated kinase 1 and MAP3K7-binding protein 1)
- utp-14 (Small-subunit processome)
- vav-1 (Protein vav;Protein vav-1)
- zyg-1 (putative serine/threonine-protein kinase zyg-1)
